Organism: Caenorhabditis elegans
Source: Alliance of Genome Resources curated wild-type expression

Genes expressed here (4):
- ceh-6 (Homeobox protein ceh-6): (Nematoda Life Stage, immunohistochemistry) PMID:11171402
- cki-1 (Cyclin-dependent kinase inhibitor 1): (Nematoda Life Stage, in situ reporter) PMID:9716524
- nlp-26 (Neuropeptide-Like Protein): (L2 larva Ce, in situ reporter) PMID:32439759; (L3 larva Ce, in situ reporter) PMID:32439759
- ref-2 (Zinc finger transcription factor ref-2): (Nematoda Life Stage, immunohistochemistry) PMID:12091304

Structure: P6.a
descendent cell of P6, anterior
Identifier: WBbt:0006882
Parent terms: is a post-embryonic cell
